Transcription factor: Batf2 (basic leucine zipper transcription factor, ATF-like 2)
Species: Mus musculus
Database: DoRothEA, low-confidence levels D and E
Confidence scale: A (highest, curated) to E (lowest, predicted from motifs or co-expression)

Confidence E, positive mode of regulation (240):
Xaf1, Ap1s1, Tapbp, Coro1a, Tnfsf10, Fancf, Taco1, Cbr1, Wrap53, Cfb, Cmpk2, Apol11a, Ltb, Zdhhc12, Tapbpl, Ifi44, Stbd1, Calhm6, Naga, Nkg7, Apol9b, Kcne3, 6430571L13Rik, Parp12, Sash3,
Cd79b, Wars1, Tnfsf13, Stoml1, Oas1h, Psme2, Orai1, Il27ra, Ifi35, Cybc1, Ccr5, P2ry6, Ifit2, Chchd1, Nat3, Ncf1, Slc15a3, Acp2, Parp10, Tmem250, Psme2b, Sigirr, Slc46a1, Siglecg, Rab37,
Oas1a, Apol9a, Neurl3, Ifit3, Nagpa, Borcs6, Sectm1a, Zkscan3, Med18, Psmb9, Irf7, Spr, Naaladl1, Elp6, Tada3, Oas1g, Fam78a, Abi3, Med11, Parp14, Nmi, Twf2, Brd3os, Limd2, Nat1,
Stat1, Glipr2, St3gal2, Trim25, Tor4a, Sowahd, Nudt14, Oas1c, Oas1b, Fbxo6, Oas1d, Zmat5, Ppm1m, Ddx60, Trim21, Idh1, Slc25a11, Gemin7, Tmem26, Kcnk6, Ube2l6, Oas1f, Ifit3b, Errfi1, Herc6,
Sipa1, Snrnp35, Sco2, Hhipl1, Trpm2, Alkbh4, Osgepl1, Sac3d1, Dnajc28, Oas2, Map3k11, Pcdh12, Sectm1b, Rgs14, Nrros, Pars2, Casp1, Ifih1, Leng9, Mast3, Fcgr1, Siglec1, Tnfsf12, Alg1, Epsti1,
Apol11b, Mx1, 2310011J03Rik, Hsd3b7, Prss36, Mcm7, Fcrlb, Dok1, Il12rb1, Pycard, Rinl, Psme1, Gsdmd, Apol10a, Snx20, Tmem60, Cxcl10, Dhx58, Slc35b2, Ifi44l, Tap2, Galm, Nhlrc4, Apol6, Tbc1d31,
Trim69, Cklf, Helz2, Rigi, Mx2, Parp9, Rsad2, Smug1, Rpp25l, Xkr8, Pnkd, 2510039O18Rik, Shkbp1, Gstk1, Bst2, Cisd3, Tmem219, P2rx4, Dtx3l, Slamf8, Gapt, Cdk5, Aff4, Oasl1, Nat2,
Psmb8, Frat2, Chst10, Oas1e, Isg15, Ocel1, Zkscan4, Ucp2, Gzma, Rita1, Slc16a13, Ido1, Irf9, Mlec, Aif1, Rtp4, Tnfaip8l2, Gdpgp1, Irf1, Lst1, Cx3cr1, Usp18, Lyl1, Tmem39b, Fam167b,
Gemin6, Slc2a6, Tlr3, Hps1, Rab21, Tspan33, Lgals3bp, Pgpep1, P3h4, Glb1, Them6, Ctsz, Mfng, Samd9l, Tap1, Bscl2, Arpc1b, Lysmd2, Rac2, Tmem223, Lacc1, Psmb10, Cyb561d1, Cd274, Zc3hc1,
Trim14, Slc39a1, Ptafr, Nlrc5, Tor2a, Slc37a4, Cinp, Cxcl11, Apol10b, Ly6g5c, Oas3, Glmp, Tmem229b, Swsap1, Scamp3
